Chromosome 4 trisomy 4q
Homo sapiens, Enrichr library Rare Diseases AutoRIF Gene Lists

Set type: genes associated with a disease
Resource: https://amp.pharm.mssm.edu/geneshot/

Genes (10):
- EDNRA (endothelin receptor type A)
- GLRA3 (glycine receptor alpha 3)
- HAND2 (heart and neural crest derivatives expressed 2)
- INS (insulin)
- PRKN (parkin RBR E3 ubiquitin protein ligase)
- PTER (phosphotriesterase related)
- SAG (S-antigen visual arrestin)
- SNCA (synuclein alpha)
- TWIST1 (twist family bHLH transcription factor 1)
- TWIST2 (twist family bHLH transcription factor 2)
